Relations of Homo sapiens LATS1 in curated interaction databases, through Pathway Commons

LATS1 interacts with ACTA1 (BioGRID) [PMID 33961781]; ACTN3 (BioGRID) [PMID 33961781]; ADRM1 (BioGRID) [PMID 35941108]; AJUBA (BioGRID) [PMID 20303269, 33961781]; AKAP8L (BioGRID) [PMID 35941108]; AKAP9 (BioGRID) [PMID 34079125]; ALB (BioGRID) [PMID 35941108]; ALG13 (BioGRID) [PMID 34079125]; ALMS1 (BioGRID) [PMID 34079125, 35941108]; ALPP (BioGRID) [PMID 22641346]; AMOT (IntAct/DIP/BioGRID) [PMID 24101513, 24255178, 24366813, 25751139, 30266805, 32292505 and 1 more]; AMOTL1 (IntAct/DIP/BioGRID) [PMID 24255178, 25751139, 34079125]; AMOTL2 (DIP) [PMID 25751139]; AMY2B (BioGRID) [PMID 35941108]; ANAPC1 (BioGRID) [PMID 29183995]; ANKFY1 (BioGRID) [PMID 35941108]; ANKRD26 (BioGRID) [PMID 34079125]; ANKRD28 (BioGRID) [PMID 34079125]; ANKRD52 (BioGRID) [PMID 34079125]; APC (BioGRID) [PMID 34079125]; APEX1 (BioGRID) [PMID 35941108]; APOC3 (BioGRID) [PMID 35941108]; APP (BioGRID) [PMID 21832049]; ARHGEF7 (BioGRID) [PMID 32661924]; ARMCX1 (BioGRID) [PMID 35941108].
LATS1 interacts with ARPC3 (IntAct/BioGRID) [PMID 32296183]; ASPRV1 (BioGRID) [PMID 35941108]; ASS1 (IntAct/BioGRID) [PMID 24255178]; ATAD3A (BioGRID) [PMID 35941108]; ATP2A1 (BioGRID) [PMID 33961781]; ATP5PB (BioGRID) [PMID 35941108]; AURKB (BioGRID) [PMID 21822051]; BIRC2 (BioGRID) [PMID 35941108]; BRAF (BioGRID) [PMID 24255178, 34079125]; CAD (BioGRID) [PMID 35941108]; CAV1 (BioGRID) [PMID 24107629, 34079125]; CBY2 (IntAct/BioGRID) [PMID 25416956]; CCAR1 (BioGRID) [PMID 35941108]; CCDC138 (BioGRID) [PMID 34079125]; CCDC18 (BioGRID) [PMID 34079125]; CCDC77 (BioGRID) [PMID 34079125]; CCDC85C (DIP/BioGRID) [PMID 25751139, 34079125]; CCDC88A (BioGRID) [PMID 34079125, 35941108]; CCDC88C (BioGRID) [PMID 34079125]; CCP110 (IntAct/BioGRID) [PMID 24255178, 34079125]; CDC26 (BioGRID) [PMID 25723520]; CDC37 (BioGRID) [PMID 35941108]; CDK1 (IntAct/DIP/BioGRID/HPRD) [PMID 9988268, 12372621, 25218637]; CDK2 (IntAct/DIP/BioGRID) [PMID 25218637]; CDK5RAP2 (BioGRID) [PMID 34079125].
LATS1 interacts with CENPJ (BioGRID) [PMID 34079125]; CEP131 (IntAct/BioGRID) [PMID 24255178, 34079125]; CEP152 (IntAct/BioGRID) [PMID 24255178, 34079125]; CEP192 (IntAct/BioGRID) [PMID 24255178, 34079125]; CEP290 (BioGRID) [PMID 34079125]; CEP350 (BioGRID) [PMID 34079125]; CEP55 (BioGRID) [PMID 34079125]; CEP70 (BioGRID) [PMID 35941108]; CEP76 (IntAct/BioGRID) [PMID 25416956]; CEP85 (BioGRID) [PMID 34079125]; CGN (IntAct/BioGRID) [PMID 24255178, 34079125]; CHD2 (BioGRID) [PMID 35941108]; CHERP (BioGRID) [PMID 35941108]; CIR1 (BioGRID) [PMID 35941108]; CKAP5 (BioGRID) [PMID 35941108]; CKM (BioGRID) [PMID 33961781]; CKMT2 (BioGRID) [PMID 33961781]; CLK4 (BioGRID) [PMID 35941108]; CLNS1A (BioGRID) [PMID 35941108]; CMAS (BioGRID) [PMID 35941108]; CNTROB (IntAct/BioGRID) [PMID 24255178, 34079125]; COL18A1 (BioGRID) [PMID 35941108]; CORO7 (BioGRID) [PMID 33162394]; CPSF1 (BioGRID) [PMID 35941108]; CPSF2 (BioGRID) [PMID 35941108].
LATS1 interacts with CRABP2 (BioGRID) [PMID 31419991]; CREBBP (BioGRID) [PMID 33945069]; CRIP2 (BioGRID) [PMID 35941108]; CRYAB (BioGRID) [PMID 33961781]; CSNK2A2 (BioGRID) [PMID 35941108]; CUL1 (BioGRID) [PMID 32460168]; CUL3 (BioGRID) [PMID 32460168]; CUL4A (BioGRID) [PMID 26840256, 28420424]; DBT (BioGRID) [PMID 35941108]; DCAF1 (IntAct) [PMID 25026211]; DCP1A (BioGRID) [PMID 34079125]; DCP1B (BioGRID) [PMID 34079125]; DCUN1D1 (IntAct/BioGRID) [PMID 21145461]; DDX50 (BioGRID) [PMID 35941108]; DES (BioGRID) [PMID 33961781]; DIABLO (BioGRID) [PMID 35941108]; DLAT (BioGRID) [PMID 35941108]; DLG5 (BioGRID) [PMID 34079125]; DMPK (BioGRID) [PMID 35941108, 36736316]; DNAH12 (BioGRID) [PMID 35941108]; DNAJC11 (IntAct/BioGRID) [PMID 24255178]; DNAJC9 (BioGRID) [PMID 35941108]; DPM1 (BioGRID) [PMID 35941108]; DSG1 (BioGRID) [PMID 35941108]; DVL1 (BioGRID) [PMID 34079125].
LATS1 interacts with DVL2 (BioGRID) [PMID 34079125]; E2F1 (BIND) [PMID 12808131]; E2F7 (BioGRID) [PMID 35941108]; EIF4B (BioGRID) [PMID 35941108]; EIF4EBP1 (BioGRID) [PMID 22641346]; EMD (BioGRID) [PMID 35941108]; ENO3 (BioGRID) [PMID 35941108]; ENTR1 (IntAct/BioGRID) [PMID 24255178, 34079125]; ESR1 (IntAct/BioGRID) [PMID 28068668]; EXOSC8 (BioGRID) [PMID 35941108]; FAM168A (BioGRID) [PMID 33961781]; FAM193A (BioGRID) [PMID 34079125]; FAM53B (BioGRID) [PMID 35941108]; FBL (BioGRID) [PMID 35941108]; FBXW5 (BioGRID) [PMID 35210431]; FHL1 (BioGRID) [PMID 33961781]; FIP1L1 (BioGRID) [PMID 35941108]; FKBP5 (BioGRID) [PMID 35271311]; FOXL2 (BioGRID) [PMID 20407010]; FSD2 (IntAct/BioGRID) [PMID 25416956]; FTSJ3 (BioGRID) [PMID 35941108]; FXR2 (BioGRID) [PMID 35941108]; GLRX5 (BioGRID) [PMID 35941108]; GLYR1 (BioGRID) [PMID 35941108]; GOLGA2 (IntAct/BioGRID) [PMID 25416956].
LATS1 interacts with GPRC5A (BioGRID) [PMID 35941108]; GRHL1 (IntAct) [PMID 35013237]; GTF2F1 (BioGRID) [PMID 35941108]; H2AC14 (BioGRID) [PMID 35941108]; H2AC6 (BioGRID) [PMID 35941108]; H2BC14 (BioGRID) [PMID 35941108]; H3-7 (BioGRID) [PMID 35941108]; H4C1 (BioGRID) [PMID 35941108]; H4C11 (BioGRID) [PMID 35941108]; H4C12 (BioGRID) [PMID 35941108]; H4C13 (BioGRID) [PMID 35941108]; H4C14 (BioGRID) [PMID 35941108]; H4C15 (BioGRID) [PMID 35941108]; H4C16 (BioGRID) [PMID 35941108]; H4C2 (BioGRID) [PMID 35941108]; H4C3 (BioGRID) [PMID 35941108]; H4C4 (BioGRID) [PMID 35941108]; H4C5 (BioGRID) [PMID 35941108]; H4C6 (BioGRID) [PMID 35941108]; H4C8 (BioGRID) [PMID 35941108]; H4C9 (BioGRID) [PMID 35941108]; HAL (BioGRID) [PMID 35941108]; HAX1 (BioGRID) [PMID 35941108]; HBA1 (BioGRID) [PMID 33961781]; HBA2 (BioGRID) [PMID 33961781].
LATS1 interacts with HEXIM1 (BioGRID) [PMID 35941108]; HNF4A (BIND) [PMID 14988562]; HNRNPCL2 (BioGRID) [PMID 33961781]; HNRNPH2 (BioGRID) [PMID 35941108]; HPCAL1 (BioGRID) [PMID 35941108]; HPX (BioGRID) [PMID 35941108]; HSP90AB1 (BioGRID) [PMID 20841485]; HSP90AB2P (BioGRID) [PMID 35941108]; HSPB1 (BioGRID) [PMID 35941108]; HTRA2 (BIND/BioGRID) [PMID 16007220, 17130845, 22641346]; IDH3B (BioGRID) [PMID 36736316]; IGF2BP1 (BioGRID) [PMID 35941108]; IGKV4-1 (BioGRID) [PMID 35941108]; IPPK (BioGRID) [PMID 35941108]; ITCH (BioGRID) [PMID 21212414, 21383157, 23564455, 24107629, 28416659, 34079125]; JAK1 (BioGRID) [PMID 35941108]; JCAD (BioGRID) [PMID 34079125]; JUP (BioGRID) [PMID 35941108]; KATNA1 (IntAct/BioGRID) [PMID 26496610]; KCTD12 (BioGRID) [PMID 33961781]; KIAA0753 (BioGRID) [PMID 34079125]; KIAA1217 (BioGRID) [PMID 34079125]; KIAA1549 (IntAct/BioGRID) [PMID 24255178, 34079125]; KIAA1671 (BioGRID) [PMID 34079125]; KIF11 (BioGRID) [PMID 35941108].
LATS1 interacts with KIF14 (BioGRID) [PMID 34079125]; KIF23 (BioGRID) [PMID 35941108]; KIF7 (BioGRID) [PMID 34079125]; KIRREL1 (IntAct/BioGRID) [PMID 24255178, 34079125]; KPRP (BioGRID) [PMID 35941108]; KRT16 (BioGRID) [PMID 35941108]; KRT17 (BioGRID) [PMID 35941108]; KRT31 (IntAct/BioGRID) [PMID 25416956]; KRT4 (BioGRID) [PMID 35941108]; KRT5 (BioGRID) [PMID 35941108]; KRT6A (BioGRID) [PMID 35941108]; KRT6C (BioGRID) [PMID 35941108]; KRT73 (BioGRID) [PMID 35941108]; KRT78 (BioGRID) [PMID 35941108]; L3MBTL2 (BioGRID) [PMID 35941108]; LATS2 (IntAct/DIP/BioGRID) [PMID 21233212, 24255178, 25751139, 32707033, 33961781, 34079125]; LDOC1 (IntAct/BioGRID) [PMID 25416956, 31515488]; LGALS3 (BioGRID) [PMID 35941108]; LIMD1 (IntAct/BioGRID) [PMID 20303269, 24255178, 25127217, 34079125]; LIMK1 (BIND/IntAct/BioGRID/HPRD) [PMID 15220930]; LMNA (BioGRID) [PMID 35941108]; LMO3 (BioGRID) [PMID 30219064]; LOXL2 (BioGRID) [PMID 35271888]; LOXL4 (BioGRID) [PMID 35941108]; LRRK2 (IntAct/BioGRID) [PMID 29513927].
LATS1 interacts with LZTS2 (IntAct/BioGRID) [PMID 24255178, 34079125]; MAGI1 (IntAct/BioGRID) [PMID 24255178, 34079125]; MAGI3 (BioGRID) [PMID 24107629]; MAP1B (BioGRID) [PMID 35941108]; MAP3K11 (BioGRID) [PMID 33875576]; MAP3K2 (BioGRID) [PMID 33571521]; MAP3K3 (BioGRID) [PMID 33571521]; MAP4K2 (BioGRID) [PMID 32640226, 35027733]; MAP4K4 (BioGRID) [PMID 35027733]; MARK1 (IntAct/DIP) [PMID 24362629]; MAST2 (BioGRID) [PMID 22195963]; MATR3 (BioGRID) [PMID 35941108]; MAX (BIND/BioGRID) [PMID 12808131, 35941108]; MDM2 (BioGRID) [PMID 22195963]; MDN1 (BioGRID) [PMID 34079125]; MGA (BioGRID) [PMID 35941108]; MGP (BioGRID) [PMID 35941108]; MIA3 (BioGRID) [PMID 34079125]; MINK1 (BioGRID) [PMID 32640226, 35027733]; MLF2 (BioGRID) [PMID 35941108]; MOAP1 (IntAct/BioGRID) [PMID 25416956, 31515488]; MOB1A (IntAct/BioGRID) [PMID 16061636, 16674920, 19739119, 20624913, 24255178, 31941533 and 6 more]; MOB1B (IntAct/BioGRID) [PMID 16674920, 18328708, 19739119, 24255178, 24366813, 28514442 and 4 more]; MOB2 (BioGRID) [PMID 35941108]; MOB3A (BioGRID) [PMID 19739119].
LATS1 interacts with MOB3B (BioGRID) [PMID 19739119]; MOB3C (BioGRID) [PMID 19739119]; MOB4 (BioGRID) [PMID 19739119]; MPDZ (BioGRID) [PMID 34079125]; MPHOSPH9 (BioGRID) [PMID 34079125]; MST1 (DIP) [PMID 24362629]; MTA2 (BioGRID) [PMID 35941108]; MTCL2 (BioGRID) [PMID 34079125]; MTF1 (BioGRID) [PMID 35027733]; MTMR14 (BioGRID) [PMID 35941108]; MVP (BioGRID) [PMID 35941108]; MYBBP1A (BioGRID) [PMID 35941108]; MYBPC1 (BioGRID) [PMID 33961781]; MYBPC2 (BioGRID) [PMID 33961781]; MYC (BIND/IntAct) [PMID 12808131, 20195357]; MYCBP (BioGRID) [PMID 35941108]; MYF6 (BioGRID) [PMID 35941108]; MYH1 (BioGRID) [PMID 33961781]; MYH13 (BioGRID) [PMID 33961781]; MYH14 (BioGRID) [PMID 35941108]; MYH2 (BioGRID) [PMID 33961781]; MYH3 (BioGRID) [PMID 33961781]; MYH4 (BioGRID) [PMID 33961781]; MYH6 (BioGRID) [PMID 33961781]; MYH7 (BioGRID) [PMID 33961781].
LATS1 interacts with MYH8 (BioGRID) [PMID 33961781]; MYL1 (BioGRID) [PMID 33961781, 35941108]; MYL11 (BioGRID) [PMID 33961781]; MYO1B (BioGRID) [PMID 35941108]; MYO1C (BioGRID) [PMID 35941108]; MYOM1 (BioGRID) [PMID 33961781]; MYOM2 (BioGRID) [PMID 33961781]; NEB (BioGRID) [PMID 33961781]; NEDD4 (BioGRID) [PMID 24107629, 31605013]; NF2 (IntAct/BioGRID) [PMID 24012335, 26045165, 33058421, 34079125]; NIN (BioGRID) [PMID 28718761, 34079125]; NINL (IntAct/BioGRID) [PMID 26638075]; NOL9 (BioGRID) [PMID 35941108]; NOP2 (BioGRID) [PMID 35941108]; NOP58 (BioGRID) [PMID 35941108]; NOTCH2 (BioGRID) [PMID 34079125]; NPHP4 (BioGRID) [PMID 21555462]; NT5E (BioGRID) [PMID 35941108]; NUAK1 (IntAct/BioGRID) [PMID 19927127]; NUAK2 (BioGRID) [PMID 19927127]; OFD1 (IntAct/BioGRID) [PMID 24255178, 34079125]; OGT (BioGRID) [PMID 35941108]; OSTF1 (BioGRID) [PMID 32296183]; OTUD4 (BioGRID) [PMID 35941108]; PABPN1 (BioGRID) [PMID 24107629].
LATS1 interacts with PALS1 (IntAct/BioGRID) [PMID 24255178]; PARD3 (IntAct/BioGRID) [PMID 24255178, 26116754, 34079125]; PATJ (IntAct/BioGRID) [PMID 24255178, 34079125]; PCGF6 (BioGRID) [PMID 35941108]; PCM1 (BioGRID) [PMID 34079125]; PCNT (BioGRID) [PMID 34079125]; PDE1C (BioGRID) [PMID 35941108]; PFKFB3 (BioGRID) [PMID 35941108]; PHF5A (BioGRID) [PMID 35941108]; PHKA1 (BioGRID) [PMID 33961781]; PHRF1 (BioGRID) [PMID 35941108]; PJA2 (BioGRID) [PMID 23652010]; PKHD1 (BioGRID) [PMID 24255178, 26116754, 34079125]; PKP1 (BioGRID) [PMID 35941108]; PKP4 (IntAct/BioGRID) [PMID 24255178, 34079125]; PLEC (BioGRID) [PMID 35941108]; PLEKHA1 (BioGRID) [PMID 34079125]; PLEKHA4 (BioGRID) [PMID 31091453]; PLEKHA5 (BioGRID) [PMID 34079125]; PLEKHG1 (BioGRID) [PMID 34079125]; PLK1 (BioGRID) [PMID 22641346]; PMEPA1 (BioGRID) [PMID 31605013]; PPHLN1 (BioGRID) [PMID 35941108]; PPIL4 (BioGRID) [PMID 35941108]; PPM1B (BioGRID) [PMID 35941108].
LATS1 interacts with PPM1F (BioGRID) [PMID 30863499, 35027733]; PPP1CA (DIP/BioGRID) [PMID 25751139, 26116754, 35027733]; PPP1CC (BioGRID) [PMID 22641346]; PPP1R11 (BioGRID) [PMID 22641346]; PPP1R12A (BioGRID) [PMID 22641346]; PPP1R13B (BioGRID) [PMID 21041411, 34079125]; PPP6R3 (BioGRID) [PMID 22641346]; PRAMEF2 (BioGRID) [PMID 34593639]; PRKAA1 (DIP) [PMID 25751139]; PRKAG1 (DIP) [PMID 25751139]; PRKAR1A (BioGRID) [PMID 35941108, 36736316]; PRPF31 (BioGRID) [PMID 35941108]; PRSS1 (BioGRID) [PMID 35941108]; PSMC3 (BioGRID) [PMID 35941108]; PSMC4 (BioGRID) [PMID 35941108]; PSMD8 (BioGRID) [PMID 35941108]; PSME3 (BioGRID) [PMID 29437787]; PTEN (BioGRID) [PMID 22641346]; PTPN13 (IntAct/BioGRID) [PMID 24255178, 34079125]; PTPN14 (IntAct/DIP/BioGRID) [PMID 24255178, 25023289, 25751139, 34079125]; PTS (BioGRID) [PMID 35941108]; PUM1 (BioGRID) [PMID 34079125]; PYGB (BioGRID) [PMID 35941108]; PYGM (BioGRID) [PMID 33961781]; QPCTL (BioGRID) [PMID 35941108].
LATS1 interacts with R3HDM1 (BioGRID) [PMID 35941108]; RAB35 (IntAct/BioGRID) [PMID 24255178]; RAC1 (IntAct/BioGRID) [PMID 20936779]; RACGAP1 (BioGRID) [PMID 35941108]; RAF1 (BioGRID) [PMID 17889669]; RALY (BioGRID) [PMID 35941108]; RASSF1 (BioGRID) [PMID 17379520, 35941108]; RASSF8 (BioGRID) [PMID 34079125]; RBM10 (BioGRID) [PMID 35941108]; RBM17 (BioGRID) [PMID 35941108]; RBM6 (BioGRID) [PMID 35941108]; RCN2 (BioGRID) [PMID 35941108]; REST (BioGRID) [PMID 35941108]; RET (BioGRID) [PMID 34079125]; RGPD1 (BioGRID) [PMID 34079125]; RGPD2 (BioGRID) [PMID 34079125]; RIF1 (BioGRID) [PMID 35941108]; RING1 (BioGRID) [PMID 35941108]; RIOK1 (BioGRID) [PMID 35941108]; RNMT (BioGRID) [PMID 35941108]; RPL26L1 (BioGRID) [PMID 35941108]; RSL1D1 (BioGRID) [PMID 35941108]; RTF2 (BioGRID) [PMID 35941108]; S100A1 (BioGRID) [PMID 29901195]; S100A16 (BioGRID) [PMID 35941108].
LATS1 interacts with S100A2 (BioGRID) [PMID 33961781]; S100A9 (BioGRID) [PMID 35941108]; SAP18 (BioGRID) [PMID 35941108]; SAV1 (BioGRID) [PMID 17379520, 30266805, 33162394]; SCRIB (IntAct/DIP) [PMID 24362629]; SEC16A (IntAct/BioGRID) [PMID 24255178, 34079125]; SEC24B (BioGRID) [PMID 34079125]; SELENOF (BioGRID) [PMID 35941108]; SERPINB12 (BioGRID) [PMID 35941108]; SF3B1 (BioGRID) [PMID 35941108]; SF3B4 (BioGRID) [PMID 35941108]; SF3B5 (BioGRID) [PMID 35941108]; SF3B6 (BioGRID) [PMID 35941108]; SFN (IntAct/BioGRID) [PMID 36931259]; SFXN3 (BioGRID) [PMID 35941108]; SIAH2 (IntAct/DIP) [PMID 25438054]; SIPA1L1 (BioGRID) [PMID 34079125]; SIPA1L2 (IntAct/BioGRID) [PMID 24255178, 34079125]; SIPA1L3 (BioGRID) [PMID 34079125]; SIRT3 (BioGRID) [PMID 33945069]; SIRT4 (BioGRID) [PMID 33945069]; SLAIN2 (BioGRID) [PMID 35941108]; SLC16A1 (BioGRID) [PMID 35941108]; SLC25A10 (BioGRID) [PMID 35941108]; SLC25A13 (BioGRID) [PMID 35941108].
LATS1 interacts with SLC26A2 (BioGRID) [PMID 35941108]; SLTM (BioGRID) [PMID 35941108]; SLU7 (BioGRID) [PMID 35941108]; SMARCC1 (BioGRID) [PMID 35941108]; SMG7 (BioGRID) [PMID 34079125]; SMURF1 (BioGRID) [PMID 24107629]; SMURF2 (BioGRID) [PMID 24107629]; SNRPB (BioGRID) [PMID 35941108]; SPICE1 (BioGRID) [PMID 34079125]; SPIN1 (BioGRID) [PMID 35941108]; SPIN3 (BioGRID) [PMID 35941108]; SPINDOC (BioGRID) [PMID 35941108]; SPOP (BioGRID) [PMID 32460168]; SPTAN1 (BioGRID) [PMID 35941108]; SPTBN1 (BioGRID) [PMID 35941108]; SRC (BioGRID) [PMID 28754671]; SRRM1 (BioGRID) [PMID 35941108]; SRRM2 (BioGRID) [PMID 35941108]; SSX2IP (IntAct/BioGRID) [PMID 25416956]; STK11 (IntAct/DIP) [PMID 24362629]; STK3 (BIND/BioGRID) [PMID 15688006, 17379520, 19962312, 22195963, 33141042, 33162394 and 3 more]; STK31 (BioGRID) [PMID 35941108]; STK4 (BIND/IntAct/BioGRID/HPRD) [PMID 15688006, 24012335, 33945069, 35027733]; STXBP4 (BioGRID) [PMID 33961781, 34079125]; SUN2 (BioGRID) [PMID 35941108].
LATS1 interacts with SVIL (BioGRID) [PMID 35941108]; SYNE3 (BioGRID) [PMID 34079125]; TAB1 (BioGRID) [PMID 35941108]; TAB3 (BioGRID) [PMID 35941108]; TAF1 (BIND) [PMID 12808131]; TAF12 (BioGRID) [PMID 35941108]; TAF15 (BioGRID) [PMID 35941108]; TAF4 (BioGRID) [PMID 35941108]; TAFAZZIN (BioGRID) [PMID 22078877, 24107629, 33141042]; TAOK1 (BioGRID) [PMID 35027733]; TBR1 (BioGRID) [PMID 34079125]; TCHP (BioGRID) [PMID 34079125]; TDRD3 (BioGRID) [PMID 34079125]; TEAD1 (DIP) [PMID 25751139]; TEAD2 (DIP) [PMID 25751139]; TEAD3 (DIP) [PMID 25751139]; TECR (BioGRID) [PMID 35941108]; TET2 (BioGRID) [PMID 35941108]; TFIP11 (IntAct/BioGRID) [PMID 25416956, 31515488]; TIMM13 (BioGRID) [PMID 35941108]; TJP1 (BioGRID) [PMID 34079125]; TJP2 (IntAct/BioGRID) [PMID 24255178, 34079125]; TMEM109 (BioGRID) [PMID 35941108]; TNC (BioGRID) [PMID 35941108]; TNFAIP8 (BioGRID) [PMID 28152516, 28926138].
LATS1 interacts with TNNI2 (BioGRID) [PMID 33961781]; TNNT3 (BioGRID) [PMID 33961781]; TNRC6A (BioGRID) [PMID 34079125]; TNRC6B (BioGRID) [PMID 34079125]; TNRC6C (BioGRID) [PMID 34079125]; TP53 (BioGRID) [PMID 34079125]; TP53BP2 (DIP/BioGRID) [PMID 25751139, 34079125]; TRA2A (BioGRID) [PMID 35941108]; TRAF1 (IntAct/BioGRID) [PMID 25416956, 35941108]; TRAF2 (BioGRID) [PMID 35941108]; TRIP11 (BioGRID) [PMID 34079125]; TRIP6 (BioGRID) [PMID 34079125]; TTN (BioGRID) [PMID 33961781]; TUBB (BioGRID) [PMID 35941108]; TUBB6 (BioGRID) [PMID 35941108]; TXNL1 (BioGRID) [PMID 34079125]; U2SURP (BioGRID) [PMID 35941108]; UBC (IntAct) [PMID 25026211]; UBE2I (BioGRID) [PMID 27847303]; UBQLN2 (IntAct/BioGRID) [PMID 32296183, 33277362]; USP15 (BioGRID) [PMID 35941108]; USP54 (BioGRID) [PMID 34079125]; USP9X (BioGRID) [PMID 28720576]; VDAC2 (BioGRID) [PMID 35941108]; VIRMA (BioGRID) [PMID 29507755].
LATS1 interacts with WBP2 (DIP) [PMID 25751139]; WDR62 (BioGRID) [PMID 34079125]; WTIP (BioGRID) [PMID 20303269]; WWC1 (BioGRID) [PMID 21233212, 24682284, 25023289, 33961781, 34079125]; WWC2 (BioGRID) [PMID 24682284]; WWC3 (BioGRID) [PMID 24682284, 33837178]; WWOX (BioGRID) [PMID 24107629]; WWP1 (BioGRID) [PMID 24107629]; WWP2 (BioGRID) [PMID 33961781]; WWTR1 (IntAct/BioGRID) [PMID 20412773, 21555462, 22078877, 26116754, 27847303, 29787761]; XIAP (BioGRID) [PMID 16007220, 35941108]; XIRP2 (BioGRID) [PMID 35941108]; YAP1 (IntAct/DIP/BioGRID) [PMID 17889669, 18158288, 18413746, 18640976, 20841485, 21041411 and 28 more]; YWHAB (IntAct/BioGRID) [PMID 28514442, 33961781, 36931259]; YWHAE (IntAct/DIP/BioGRID) [PMID 25751139, 36931259]; YWHAG (IntAct/BioGRID) [PMID 28514442, 33961781, 36931259]; YWHAH (IntAct/DIP/BioGRID) [PMID 25751139, 28514442, 33961781, 36931259]; YWHAQ (IntAct/BioGRID) [PMID 28514442, 33961781, 36931259]; YWHAZ (IntAct/BioGRID) [PMID 36931259]; ZNF488 (BioGRID) [PMID 35941108]; ZYX (IntAct/BioGRID/HPRD) [PMID 10831611].
LATS1 is in a complex with HTRA2 (CORUM) [PMID 16007220]; NPHP4 (CORUM) [PMID 21555462]; XIAP (CORUM) [PMID 16007220].